L2 larva Ce (part 2 of 2)
Caenorhabditis elegans, WormBase development annotations

The second stage larva. At 25 Centigrade, it ranges 25.5-32.5 hours after fertilization, 11.5-18.5 hours after hatch.

Identifier: WBls:0000027
Parent terms: is a L2; part of larva Ce

Genes expressed at this stage, continued:
- nhr-207: WBPaper00029055; WBPaper00036257
- nhr-208: WBPaper00029055; WBPaper00036257
- nhr-246: WBPaper00056939
- nhr-25: WBPaper00006412; WBPaper00024419; WBPaper00024664
- nhr-40 (Nuclear hormone receptor family member nhr-40): WBPaper00028428
- nhr-41: WBPaper00006412; WBPaper00029055
- nhr-60: WBPaper00030774
- nhr-67: WBPaper00006412; WBPaper00029055; WBPaper00029327; 2 more
- nhr-69: WBPaper00006412; WBPaper00040812
- nhx-2: WBPaper00005281; WBPaper00005421
- nipi-4: WBPaper00040946
- nlg-1: WBPaper00046504
- nlp-12: WBPaper00027213
- nlp-26: WBPaper00059670
- nlr-1: WBPaper00037763
- nmy-2: WBPaper00051366
- nphp-1: WBPaper00025119
- nphp-2: WBPaper00040842
- nphp-4: WBPaper00025119
- npr-1: WBPaper00005512
- npr-5: WBPaper00033064
- npr-9 (Galanin-like G-protein coupled receptor npr-9): WBPaper00031455
- nrx-1: WBPaper00037763
- nsy-4: WBPaper00028384
- nud-1: WBPaper00004895
- num-1: WBPaper00004638; WBPaper00005281
- odc-1: WBPaper00024333
- odd-1 (Protein odd-skipped-related 1): WBPaper00006353; WBPaper00029055
- odd-2: WBPaper00006353
- oig-2: WBPaper00027076; WBPaper00038444
- osm-11: WBPaper00032102
- osm-5 (Intraflagellar transport protein 88 homolog): WBPaper00004603
- osm-6: WBPaper00002980; WBPaper00029055
- osr-1: WBPaper00013472
- ost-1: WBPaper00001812; WBPaper00005281
- pad-2 (GDP-fucose protein O-fucosyltransferase 2): WBPaper00024260
- pag-3: WBPaper00002800; WBPaper00005229
- pak-1: WBPaper00003060
- pam-1: WBPaper00006165
- pan-1 (P-granule-associated novel protein 1): WBPaper00040830; WBPaper00061377
- paqr-1: WBPaper00039827
- paqr-2: WBPaper00039827
- paqr-3: WBPaper00039827
- parn-1: WBPaper00049279
- pat-4 (Integrin-linked protein kinase homolog pat-4): WBPaper00005261
- pat-9: WBPaper00041122
- pbo-1: WBPaper00040129
- pcm-1: WBPaper00032321
- pcs-1: WBPaper00005281; WBPaper00024493
- pdf-1: WBPaper00035124
- pdf-2: WBPaper00035124
- pdi-3: WBPaper00005704
- pdr-1: WBPaper00026844
- peb-1: WBPaper00004526; WBPaper00024643; WBPaper00026629
- pen-2: WBPaper00005374
- pes-4: WBPaper00001752
- pes-8: WBPaper00001752
- pfn-1: WBPaper00026958
- pfn-3: WBPaper00026958
- pgl-1: WBPaper00024251
- pgl-2: WBPaper00024251
- pgl-3: WBPaper00024251
- pgp-1: WBPaper00001717
- pgp-12: WBPaper00024561; WBPaper00026805
- pgp-13: WBPaper00024561
- pgp-2 (ABC-type xenobiotic transporter): WBPaper00028970
- pgp-3: WBPaper00001717
- pgp-6 (P-GlycoProtein related): WBPaper00024561
- pgrn-1: WBPaper00038205
- pha-1: WBPaper00024215
- pha-4: WBPaper00002565
- phaf-1: WBPaper00066888
- phb-1: WBPaper00035277
- phb-2 (Mitochondrial prohibitin complex protein 2): WBPaper00035277
- phf-5: WBPaper00005466
- phg-1: WBPaper00005230
- phy-4: WBPaper00031524
- pig-1: WBPaper00027680
- pink-1: WBPaper00032949
- pkc-2: WBPaper00002733
- plx-1: WBPaper00005257; WBPaper00013415
- plx-2: WBPaper00006490
- pmr-1: WBPaper00024915
- pmt-1: WBPaper00038215
- png-1: WBPaper00035880
- pop-1: WBPaper00002998; WBPaper00029055
- pph-5: WBPaper00040142
- ppk-3 (1-phosphatidylinositol-3-phosphate 5-kinase): WBPaper00027709
- pps-1: WBPaper00027123
- pqbp-1.1: WBPaper00032449
- pqbp-1.2: WBPaper00024977
- prdx-2: WBPaper00006517; WBPaper00032399
- prg-1: WBPaper00031961; WBPaper00031962
- prg-2 (pseudo): WBPaper00031962
- prmt-1: WBPaper00038379
- pros-1: WBPaper00029055; WBPaper00041965
- prx-1: WBPaper00004835
- prx-6: WBPaper00004835
- pst-1: WBPaper00035477
- pst-2: WBPaper00035477
- ptc-3 (Protein patched homolog 3): WBPaper00037993
- ptp-3: WBPaper00005259
- ptp-5.1: WBPaper00033469
- ptr-4: WBPaper00062109
- puf-8: WBPaper00032448
- pvf-1: WBPaper00044133
- pxf-1: WBPaper00024891
- pxn-2: WBPaper00037647
- pyp-1: WBPaper00031169
- pyr-1: WBPaper00031153
- qua-1 (Protein qua-1): WBPaper00026763; WBPaper00027129
- R07B1.9: WBPaper00024505
- R09B5.11: WBPaper00042558
- ral-1: WBPaper00038000
- rbd-1: WBPaper00006468
- rbx-1: WBPaper00006218
- rcan-1: WBPaper00005829
- rcq-5 (ATP-dependent DNA helicase): WBPaper00006268
- rdy-2: WBPaper00028924
- ref-2: WBPaper00005355; WBPaper00029055
- rfl-1: WBPaper00033469
- rfp-1 (E3 ubiquitin-protein ligase bre-1): WBPaper00006398
- rga-2: WBPaper00030733
- rgef-1: WBPaper00004727
- rhr-1: WBPaper00027209
- rhr-2 (Ammonium transporter AmtB-like domain-containing protein): WBPaper00027209
- rhy-1: WBPaper00028496
- rict-1 (RICTOR_N domain-containing protein;Rapamycin-insensitive companion of mTOR domain-containing protein): WBPaper00032966
- rips-1: WBPaper00026629
- rncs-1: WBPaper00032126
- rnf-5: WBPaper00024208; WBPaper00036136
- rnh-1.0: WBPaper00027023
- rnp-4: WBPaper00006367
- rnp-8: WBPaper00033205
- rnt-1 (Runt-related transcription factor rnt-1): WBPaper00005040; WBPaper00026860; WBPaper00029055; 1 more
- rol-6 (Cuticle collagen rol-6): WBPaper00001951; WBPaper00026926
- rrc-1: WBPaper00029289
- rsp-1: WBPaper00001821
- sad-1: WBPaper00004523
- sam-10 (Single-stranded DNA-binding protein homolog sam-10): WBPaper00037849
- sams-1: WBPaper00038215
- sas-4: WBPaper00045959
- sax-3: WBPaper00002997
- sax-7: WBPaper00044290
- sca-1: WBPaper00004979
- scc-1: WBPaper00005937
- scl-2: WBPaper00040808
- sdc-3: WBPaper00001691
- sdf-9: WBPaper00006015
- sdz-12: WBPaper00029055; WBPaper00035549
- sea-2: WBPaper00038300
- sel-1: WBPaper00002660
- sel-10: WBPaper00033469
- sem-4: WBPaper00004300; WBPaper00053860
- sem-5 (Sex muscle abnormal protein 5): WBPaper00027119
- ser-7: WBPaper00006080
- set-1: WBPaper00005352
- set-2: WBPaper00032309
- set-25: WBPaper00055784
- set-26: WBPaper00040568
- set-32: WBPaper00055784
- set-9: WBPaper00040568
- shc-1: WBPaper00032241
- sid-1 (Systemic RNA interference defective protein 1): WBPaper00005171
- sig-7: WBPaper00029387
- sin-3: WBPaper00029394
- sir-2.1: WBPaper00026947
- skn-1: WBPaper00006024
- skp-1: WBPaper00005345
- skr-1: WBPaper00005128
- skr-7: WBPaper00005128; WBPaper00026926
- slcf-1: WBPaper00037741
- sli-1: WBPaper00041856
- slo-2: WBPaper00003795
- slr-2: WBPaper00031832
- sma-3: WBPaper00005567
- sma-5: WBPaper00025246
- sma-6: WBPaper00005021
- sma-9: WBPaper00006346
- smd-1 (S-adenosylmethionine decarboxylase beta chain): WBPaper00024333
- smf-1: WBPaper00035485
- smf-2 (NRAMP-like transporter smf-2): WBPaper00035485
- smf-3: WBPaper00035485
- smi-1: WBPaper00028478
- smo-1: WBPaper00024467
- smp-1: WBPaper00005258
- smp-2: WBPaper00005258
- snap-29: WBPaper00005281; WBPaper00038394
- snf-11: WBPaper00024600
- snf-12: WBPaper00038424
- sng-1 (Synaptogyrin homolog 1): WBPaper00039786
- snr-1: WBPaper00026926
- snx-1: WBPaper00035888
- soc-1: WBPaper00004943
- somi-1: WBPaper00040280
- sop-2 (Polycomb protein sop-2;SAM domain-containing protein): WBPaper00005924
- sor-3: WBPaper00028988
- spd-2: WBPaper00013411; WBPaper00045959
- spl-1: WBPaper00005941
- spon-1: WBPaper00032007
- spp-5 (Saposin B-type domain-containing protein): WBPaper00066889
- spr-3: WBPaper00005903
- spr-5: WBPaper00005564
- sqr-1: WBPaper00002318; WBPaper00002319
- sqt-1: WBPaper00001951; WBPaper00002512; WBPaper00003774
- sqt-3: WBPaper00000746; WBPaper00002512; WBPaper00027067
- sra-36: WBPaper00051453
- sra-9: WBPaper00059670
- srd-1: WBPaper00004878
- srf-3: WBPaper00024246
- srgp-1: WBPaper00037900
- srp-2: WBPaper00006476
- srp-3: WBPaper00027205
- ssu-1: WBPaper00027189
- sta-1: WBPaper00027021; WBPaper00029055
- sta-2: WBPaper00038424
- stau-1: WBPaper00041771
- stip-1: WBPaper00029100
- stn-1: WBPaper00006127
- str-2: WBPaper00004878
- str-3: WBPaper00004878
- strm-1: WBPaper00034639
- such-1 (Suppressor of spindle checkpoint defect 1): WBPaper00037671
- suf-1: WBPaper00002427
- sun-1: WBPaper00006526
- sup-26: WBPaper00037660
- sup-35: WBPaper00029055; WBPaper00033464
- sup-37: WBPaper00041001
- sup-9: WBPaper00006135
- suro-1 (Putative carboxypeptidase suro-1): WBPaper00037824
- sut-1: WBPaper00030773
- swan-1: WBPaper00028497
- swsn-4: WBPaper00049661
- syd-1: WBPaper00005543
- T14B1.1: WBPaper00002319; WBPaper00027076
- T26E4.4 (L-Fucosyltransferase): WBPaper00044857
- T27A10.6: WBPaper00026629
- tat-1 (Phospholipid-transporting ATPase tat-1): WBPaper00037899
- tat-5: WBPaper00032240
- tax-2: WBPaper00002584
- tax-6: WBPaper00005483; WBPaper00024454
- tba-1: WBPaper00002176
- tba-2: WBPaper00001859
- tba-6: WBPaper00013115
- tbb-2: WBPaper00006305; WBPaper00027758
- tbc-18 (RUN and TBC1 domain-containing protein 3): WBPaper00025169
- tbc-2: WBPaper00034674
- tbg-1: WBPaper00028890
- tbh-1: WBPaper00062153
- tbx-2: WBPaper00006381; WBPaper00027631; WBPaper00028546
- ten-1: WBPaper00036313
- tlp-1: WBPaper00005188; WBPaper00029055
- tmem-135: WBPaper00037872
- tni-1: WBPaper00025009
- tni-3: WBPaper00025009
- tni-4: WBPaper00006358; WBPaper00025009
- tofu-6: WBPaper00028911
- tph-1: WBPaper00031671
- tpst-1: WBPaper00024673
- tra-4: WBPaper00028554; WBPaper00029055
- trak-1: WBPaper00031987
- trr-1: WBPaper00013412
- trx-1: WBPaper00026964; WBPaper00026991
- tsp-21: WBPaper00046810
- ttn-1: WBPaper00005546
- txdc-9: WBPaper00006406
- uba-1: WBPaper00027076; WBPaper00038444
- ubc-25: WBPaper00005882
- ubq-1: WBPaper00001535
- ubq-2: WBPaper00002284
- uev-1: WBPaper00037956
- ufd-2: WBPaper00024334
- uggt-1: WBPaper00027758; WBPaper00040397
- uggt-2: WBPaper00040397
- ulp-4: WBPaper00045692
- unc-1: WBPaper00003828
- unc-10: WBPaper00004891
- unc-103: WBPaper00005799
- unc-108: WBPaper00031470; WBPaper00031498
- unc-119: WBPaper00002306
- unc-15: WBPaper00001014; WBPaper00001245
- unc-2: WBPaper00006005
- unc-27: WBPaper00006358; WBPaper00025009; WBPaper00027335
- unc-3: WBPaper00032217
- unc-32: WBPaper00002318; WBPaper00004601
- unc-37: WBPaper00036225
- unc-39: WBPaper00024327; WBPaper00029055
- unc-4 (Homeobox protein unc-4): WBPaper00006176; WBPaper00029055
- unc-51 (Serine/threonine-protein kinase unc-51): WBPaper00002050
- unc-53: WBPaper00005353; WBPaper00032514
- unc-54: WBPaper00005281; WBPaper00026926
- unc-55 (Nuclear hormone receptor unc-55): WBPaper00003317; WBPaper00041941
- unc-59: WBPaper00006087; WBPaper00058988
- unc-6: WBPaper00053702
- unc-60: WBPaper00005168; WBPaper00005824
- unc-61: WBPaper00006087
- unc-62: WBPaper00035102; WBPaper00042262
- unc-68: WBPaper00005595
- unc-7 (Innexin;Innexin unc-7): WBPaper00033138
- unc-71: WBPaper00002626
- unc-75: WBPaper00006029
- unc-83: WBPaper00005053
- unc-84: WBPaper00005172
- unc-85: WBPaper00031891
- unc-86: WBPaper00001357
- unc-96: WBPaper00027703
- unc-97: WBPaper00003361
- unc-98: WBPaper00005938; WBPaper00029055
- upb-1: WBPaper00037116
- vab-19: WBPaper00006290
- vab-23: WBPaper00040292
- vab-3: WBPaper00029055; WBPaper00031561
- vab-7: WBPaper00002462; WBPaper00005153; WBPaper00029055
- vbh-1: WBPaper00041165
- vem-1: WBPaper00024484
- ver-1: WBPaper00005430
- vha-17: WBPaper00026591
- vha-5: WBPaper00004842; WBPaper00028924
- vha-6: WBPaper00004601; WBPaper00004842
- vha-8 (V-type proton ATPase subunit E): WBPaper00006007; WBPaper00027625
- vhp-1 (Tyrosine-protein phosphatase vhp-1;protein-tyrosine-phosphatase): WBPaper00024218
- vig-1: WBPaper00032200
- vms-1: WBPaper00037927
- vps-18: WBPaper00032272
- vps-32.1: WBPaper00033139
- vps-34 (Phosphatidylinositol 3-kinase catalytic subunit type 3): WBPaper00005216
- vps-35: WBPaper00027192
- vrk-1: WBPaper00035100
- wdr-5.1: WBPaper00032309
- wee-1.3: WBPaper00005504
- wrn-1: WBPaper00024206
- wrt-10: WBPaper00026629; WBPaper00028754
- wts-1: WBPaper00034726
- xbp-1: WBPaper00024285; WBPaper00029055
- xnp-1: WBPaper00024322; WBPaper00024692
- xpf-1: WBPaper00024359
- Y41C4A.11: WBPaper00044857
- Y43C5A.3: WBPaper00044857
- zag-1 (Zinc finger E-box-binding homeobox protein zag-1): WBPaper00006104; WBPaper00006106; WBPaper00029055
- ZC204.12: WBPaper00027683
- ZC506.1: WBPaper00062528
- zip-10: WBPaper00029055; WBPaper00029226
- ztf-1: WBPaper00027683
- ztf-16: WBPaper00035549
- ztf-2: WBPaper00027683
- ztf-6 (Zinc finger protein ztf-6): WBPaper00027683; WBPaper00029055; WBPaper00053268
- zyg-8 (Serine/threonine-protein kinase zyg-8): WBPaper00041513

Genes expressed at this stage: WBPaper00000873 (4):
cal-5, gyg-1, pnk-4, spp-14

Genes expressed at this stage: WBPaper00002318 (15):
- arrd-15 (Arrestin C-terminal-like domain-containing protein;Arrestin domain-containing protein 15)
- asna-1 (ATPase asna-1)
- B0303.11 (Solute carrier family 12 protein B0303.11)
- bre-3 (Beta-1,4-mannosyltransferase bre-3)
- cls-3 (Protein CLASP-3)
- dhrr-1 (G_PROTEIN_RECEP_F2_4 domain-containing protein)
- F54C9.9 (Protein KRI1 homolog)
- ikke-1 (Inhibitor of nuclear factor kappa-B kinase epsilon subunit homolog 1)
- K02D10.1 (Glycerol-3-phosphate phosphatase;Putative NipSnap protein K02D10.1)
- magu-4 (PDZ domain-containing protein)
- R08D7.5 (putative calcium-binding protein R08D7.5)
- rpia-1 (Probable-ribose 5-phosphate isomerase)
- trp-1 (Transient receptor ion channel domain-containing protein;Transient-receptor-potential-like protein)
- ufc-1 (Ubiquitin-fold modifier-conjugating enzyme 1)
- ZK643.5 (uncharacterized protein)

Genes expressed at this stage: WBPaper00002319 (9):
aex-2, B0272.3, B0272.4, F49E2.5, F59B10.3, F59B2.11, F59B2.12, rab-6.1, ZK899.2

Genes expressed at this stage: WBPaper00002373 (4):
cpr-3, cpr-4, cpr-5, cpr-6

Genes expressed at this stage: WBPaper00003717 (6):
grd-1 wrt-2 wrt-3 wrt-5 wrt-6 wrt-8

Genes expressed at this stage: WBPaper00004623 (12):
ins-2, ins-1, ins-3, ins-7, ins-21, ins-5, ins-9, ins-4, ins-11, ins-23, ins-8, ins-22

Genes expressed at this stage: WBPaper00005281 (169):
aars-2, acs-11, acs-19, adt-1, ain-1, ajm-1, aldo-2, anmt-2, arrd-6, asp-3, asps-1, attf-5, B0034.1, B0285.6, B0336.7, B0495.7, bath-38, bath-44, bbs-5, btbd-10, bub-1, C04F5.8, C11E4.6, C14A4.12, C17G10.1,
C29H12.6, C48B6.2, casc-3, cdh-10, ced-11, clec-166, clec-73, clec-78, col-180, cpg-1, dhs-31, dmd-8, dnpp-1, eng-1, esyt-2, F01F1.2, F10E7.9, F13H8.2, F26A3.5, F41C3.2, F41C3.8, F44A2.5, F44B9.2, F44B9.5, F45D11.14,
F46C5.6, F47B8.3, F53B3.3, F53H8.3, F54C9.7, F57C9.4, fbxa-128, flp-17, gei-18, glb-6, glna-1, glo-4, glt-6, gmeb-2, H10E21.1, hcp-3, hgap-2, hid-1, hlb-1, hpo-10, ifg-1, igdb-2, ipla-7, K08C7.4, K12B6.4,
kcnl-2, kin-31, lonp-2, lron-5, lys-8, M03C11.3, M70.5, math-42, mcm-2, mdt-28, meg-3, meg-4, memb-1, mmad-1, mrp-5, ndub-5, ngat-1, nhr-1, nhr-131, nhr-168, nhr-66, nhr-79, npp-1, nsun-1, nud-2,
oga-1, ogdh-1, pac-1, pccb-1, pcyt-2.2, pef-1, pfas-1, pfk-1.1, phlp-2, pinn-4, pir-2, pqn-21, pqn-35, pqn-75, pqn-8, prx-19, ptr-8, pycr-4, R09A8.5, R12C12.6, R12E2.7, R13H4.5, rabi-1, ran-2, rbc-1,
rga-3, rgs-3, rpl-10L, rpl-5, rplp-2.2, rpn-2, rskd-1, rsks-1, sdpn-1, sel-2, set-17, shl-1, slc-9B.1, slcr-46.1, smg-4, snrp-200, spk-1, sre-37, sre-51, srh-220, str-112, svh-2, tag-250, tmem-184, ubc-23,
vdac-1, viln-1, vps-13A, vps-45, W01G7.4, W05B10.4, W05F2.4, wnk-1, Y105C5B.19, Y116A8C.33, Y11D7A.8, Y61A9LA.1, Y6B3B.1, Y70G10A.3, Y77E11A.12, ZC123.1, zfp-1, ZK973.1, ztf-11

Genes expressed at this stage: WBPaper00005281; WBPaper00029055 (5):
F57A8.1, ceh-88, ztf-18, ceh-62, hrpc-1

Genes expressed at this stage: WBPaper00005730 (4):
fkh-10, fkh-5, fkh-8, let-381

Genes expressed at this stage: WBPaper00005754 (5):
- far-1 (Fatty-acid and retinol-binding protein 1)
- far-3 (Fatty-acid and retinol-binding protein 1)
- far-6 (Fatty-acid and retinol-binding protein 1)
- far-2 (Fatty-acid and retinol-binding protein 2)
- far-5 (Fatty-acid and retinol-binding protein 1)

Genes expressed at this stage: WBPaper00005825; WBPaper00032329 (4):
- mir-2 (ncRNA)
- mir-230 (ncRNA)
- mir-231 (ncRNA)
- mir-47 (ncRNA)

Genes expressed at this stage: WBPaper00005825 (4):
- mir-233 (ncRNA)
- mir-46 (ncRNA)
- mir-64 (ncRNA)
- mir-65 (ncRNA)

Genes expressed at this stage: WBPaper00005825; WBPaper00042278 (15):
- mir-239.1 (ncRNA)
- mir-239.2 (ncRNA)
- mir-248 (miscRNA)
- mir-49 (ncRNA)
- mir-50 (ncRNA)
- mir-58.1 (pre-microRNA mir-58.1)
- mir-62 (ncRNA)
- mir-66 (ncRNA)
- mir-67 (pre-microRNA mir-67)
- mir-70 (ncRNA)
- mir-73 (miscRNA)
- mir-74 (miscRNA)
- mir-77 (ncRNA)
- mir-86 (ncRNA)
- mir-87 (ncRNA)

Genes expressed at this stage: WBPaper00005825; WBPaper00032329; WBPaper00042278 (19):
- mir-232 (ncRNA)
- mir-234 (ncRNA)
- mir-235 (ncRNA)
- mir-242 (ncRNA)
- mir-243 (ncRNA)
- mir-244 (ncRNA)
- mir-250 (ncRNA)
- mir-251 (ncRNA)
- mir-252 (ncRNA)
- mir-61 (ncRNA)
- mir-63 (ncRNA)
- mir-72 (ncRNA)
- mir-75 (miscRNA)
- mir-76 (ncRNA)
- mir-79 (ncRNA)
- mir-81 (ncRNA)
- mir-82 (miscRNA)
- mir-83 (ncRNA)
- mir-90 (ncRNA)

Genes expressed at this stage: WBPaper00006412 (4):
nhr-23, nhr-85, nhr-48, nhr-6

Genes expressed at this stage: WBPaper00024175 (4):
bbs-8, osm-12, bbs-2, bbs-1

Genes expressed at this stage: WBPaper00024590 (5):
- ifd-2 (Intermediate filament protein ifd-2)
- ifb-2 (Intermediate filament protein ifb-2)
- ifc-1 (Intermediate filament protein ifc-1)
- ifp-1 (Intermediate filament protein ifp-1)
- ifd-1 (Intermediate filament protein ifd-1)

Genes expressed at this stage: WBPaper00026763 (5):
- mlt-10 (Molting protein mlt-10)
- mlt-11 (Papilin)
- mlt-8 (uncharacterized protein)
- mlt-9 (MAM domain-containing protein)
- xrn-2 (5'-3' exoribonuclease 2 homolog)

Genes expressed at this stage: WBPaper00027076 (7):
- ccr-4 (poly(A)-specific ribonuclease)
- nhr-17 (Nuclear Hormone Receptor family)
- unc-129 (BMP-like protein unc-129)
- nhr-4 (Nuclear hormone receptor family member nhr-4)
- dpy-2 (Cuticle collagen dpy-2)
- sma-1 (Spectrin beta chain)
- C35E7.4 (uncharacterized protein)

Genes expressed at this stage: WBPaper00027683; WBPaper00029055 (8):
hmg-6, hmg-1.1, nhr-43, sptf-3, pqm-1, ztf-3, ztf-8, nhr-35

Genes expressed at this stage: WBPaper00027758 (11):
acer-1, aco-2, akap-1, col-178, eef-2, F31D4.2, gpd-2, hsp-3, lea-1, pdi-2, T12G3.6

Genes expressed at this stage: WBPaper00028754 (17):
- gpn-1 (GlyPicaN)
- grd-10 (Ground-like domain-containing protein)
- grd-12 (Ground-like domain-containing protein)
- grd-13 (GRounDhog (hedgehog-like family))
- grd-14 (GRounDhog (hedgehog-like family))
- grd-7 (Ground-like domain-containing protein)
- grl-10 (Ground-like domain-containing protein)
- grl-15 (Ground-like domain-containing protein)
- grl-17 (Ground-like domain-containing protein)
- grl-21 (Ground-like domain-containing protein)
- grl-29 (Ground-like domain-containing protein)
- grl-4 (Ground-like domain-containing protein)
- grl-7 (Ground-like domain-containing protein)
- grl-8 (Ground-like domain-containing protein)
- grl-9 (Ground-like domain-containing protein)
- hog-1 (HintN domain-containing protein)
- wrt-9 (WaRThog (hedgehog-like family))

Genes expressed at this stage: WBPaper00028908 (4):
nex-3, nex-2, nex-1, nex-4

Genes expressed at this stage: WBPaper00029055 (241):
aptf-1, aptf-3, aptf-4, atf-2, atf-6, atf-8, atg-4.1, attf-6, B0554.5, bgnt-1.8, blos-1, C08G9.2, C27D8.4, C33A12.3, C33E10.10, C46E10.8, ccch-2, ccch-3, ccm-3, cdkr-3, cebp-1, cebp-2, ceh-1, ceh-100, ceh-12,
ceh-17, ceh-18, ceh-19, ceh-20, ceh-21, ceh-23, ceh-24, ceh-27, ceh-31, ceh-32, ceh-33, ceh-39, ceh-41, ceh-43, ceh-44, ceh-45, ceh-48, ceh-49, ceh-5, ceh-57, ceh-58, ceh-60, ceh-63, ceh-7, ceh-74,
ceh-75, ceh-79, ceh-81, ceh-82, ceh-83, ceh-85, ceh-87, ceh-9, ceh-90, ceh-91, ceh-93, cey-2, cey-3, crh-1, dac-1, dct-13, dhhc-10, dhhc-11, dhhc-12, dhhc-14, dmd-10, dmd-4, dmd-5, dmd-7, dmd-9,
dnj-11, dsc-1, duxl-1, dve-1, dxbp-1, dyla-1, efl-2, ekl-4, endu-1, ess-2, eyg-1, F10C2.7, F13C5.2, F26A3.7, F27D4.4, F27D4.6, F29A7.6, F49C12.6, F54F2.9, F58G1.2, fan-1, fkh-2, flwr-1, fos-1, gei-3,
H16D19.3, hmbx-1, hmg-20, hmg-4, hmg-5, hnd-1, irx-1, jmjd-2, K09H9.7, K12H6.12, ldb-1, lim-4, lim-6, lim-7, lin-48, lpd-2, lsy-27, mab-9, mam-8, math-35, mec-3, med-1, mex-5, mgl-2, mls-1,
mls-2, mnm-2, moe-3, mrpl-18, mrpl-40, nhr-105, nhr-108, nhr-113, nhr-119, nhr-123, nhr-132, nhr-133, nhr-137, nhr-148, nhr-15, nhr-150, nhr-152, nhr-165, nhr-166, nhr-176, nhr-178, nhr-179, nhr-18, nhr-180, nhr-181,
nhr-183, nhr-187, nhr-196, nhr-213, nhr-214, nhr-226, nhr-228, nhr-237, nhr-258, nhr-260, nhr-271, nhr-28, nhr-3, nhr-37, nhr-42, nhr-44, nhr-47, nhr-51, nhr-52, nhr-56, nhr-57, nhr-58, nhr-62, nhr-63, nhr-65,
nhr-68, nhr-71, nhr-73, nhr-90, nob-1, npax-1, npax-2, npax-3, nurf-1, oma-2, php-3, phyh-1, pie-1, pole-3, prx-11, R07G3.8, rbm-26, rcat-1, rnf-113, rop-1, rpa-2, rpn-13, secs-1, sex-1, slc-46A,
sma-4, smr-1, snpc-1.3, spe-21, sprp-4, sptf-2, srx-41, svh-5, T07D10.3, T07F8.4, T08B2.11, T27A8.2, T28H11.8, tab-1, tbx-37, tbx-39, tbx-8, trap-2, tsct-1, unc-30, unc-42, vab-15, W05H12.1, W08E12.7, xbx-1,
xnd-1, xpo-7, Y116A8C.19, Y116A8C.20, Y5F2A.4, zfh-2, zfp-2, zip-5, zip-7, ZK177.3, ZK512.4, ZK550.6, znf-782, ztf-22, ztf-25, ztf-31

Genes expressed at this stage: WBPaper00029386 (5):
ubxn-1 ubxn-2 ubxn-3 ubxn-4 ubxn-6

Genes expressed at this stage: WBPaper00030867 (4):
hex-1 hex-2 hex-3 hex-5

Genes expressed at this stage: WBPaper00031003 (26):
Y97E10AR.2 mig-17 sri-19 aakg-3 zig-7 F21H7.3 K09A9.6 set-18 D2007.1 tag-348 anmt-3 T04A6.1 madd-3 T12D8.9 pho-14 sgcb-1 tag-278 mlc-1 F09B9.4 fbxa-64 C18B2.3 ndx-1 R04B5.5 ZK792.7 pqn-24
sgca-1

Genes expressed at this stage: WBPaper00031066 (12):
glb-24, glb-4, glb-11, glb-1, glb-20, glb-27, glb-26, glb-18, glb-23, glb-2, glb-12, glb-8

Genes expressed at this stage: WBPaper00032329; WBPaper00042278 (10):
mir-245, mir-247, mir-255, mir-259, mir-265, mir-266, mir-268, mir-270, mir-35, mir-41

Genes expressed at this stage: WBPaper00032329 (12):
mir-355 mir-359 mir-360 mir-392 mir-59 mir-784 mir-785 mir-788 mir-793 mir-794 mir-797 mir-85

Genes expressed at this stage: WBPaper00034649 (5):
C29F5.1, ctsa-1.2, F58H1.2, gnrr-1, K08B12.1

Genes expressed at this stage: WBPaper00036257 (4):
nhr-136, nhr-153, nhr-154, nhr-209

Genes expressed at this stage: WBPaper00039866 (12):
clip-1, dyf-17, dyf-18, F10E9.1, F55A4.3, F58E6.11, mks-3, nssp-59, oac-59, tmem-17, tmem-231, Y53G8AM.4

Genes expressed at this stage: WBPaper00040962 (6):
- clp-6 (Calpain catalytic domain-containing protein)
- clp-7 (Calpain catalytic domain-containing protein)
- clp-4 (Calpain clp-4)
- tra-3 (Calpain-5)
- clp-1 (Calpain clp-1)
- clp-2 (Calpain catalytic domain-containing protein)

Genes expressed at this stage: WBPaper00041208 (6):
mut-16, rde-3, mut-14, mut-7, rde-2, mut-15

Genes expressed at this stage: WBPaper00042278 (19):
mir-257, mir-39, mir-37, mir-36, mir-78, mir-262, mir-272, mir-264, mir-261, mir-256, mir-253, mir-38, mir-246, mir-271, mir-260, mir-254, mir-267, mir-40, mir-269
